positive regulation of centriole replication (GO:0046601)
Homo sapiens, miEAA, GO Annotations indirect mature

microRNAs (100):
- hsa-miR-1199-5p
- hsa-miR-1203
- hsa-miR-1224-5p
- hsa-miR-1236-3p
- hsa-miR-1255a
- hsa-miR-1255b-5p
- hsa-miR-125a-3p
- hsa-miR-1267
- hsa-miR-129-5p
- hsa-miR-1293
- hsa-miR-155-5p
- hsa-miR-15a-5p
- hsa-miR-16-5p
- hsa-miR-17-5p
- hsa-miR-186-5p
- hsa-miR-18a-3p
- hsa-miR-18a-5p
- hsa-miR-1913
- hsa-miR-1914-5p
- hsa-miR-192-5p
- hsa-miR-193b-3p
- hsa-miR-197-3p
- hsa-miR-20a-5p
- hsa-miR-215-5p
- hsa-miR-24-3p
- hsa-miR-26a-5p
- hsa-miR-26b-5p
- hsa-miR-3160-5p
- hsa-miR-3178
- hsa-miR-3187-3p
- hsa-miR-323a-5p
- hsa-miR-324-3p
- hsa-miR-34a-5p
- hsa-miR-363-5p
- hsa-miR-3663-5p
- hsa-miR-367-5p
- hsa-miR-3672
- hsa-miR-378a-5p
- hsa-miR-383-3p
- hsa-miR-3926
- hsa-miR-412-3p
- hsa-miR-4266
- hsa-miR-4284
- hsa-miR-4423-5p
- hsa-miR-4435
- hsa-miR-4436b-3p
- hsa-miR-4483
- hsa-miR-4486
- hsa-miR-452-3p
- hsa-miR-4524a-3p
- hsa-miR-4632-5p
- hsa-miR-4695-5p
- hsa-miR-4701-5p
- hsa-miR-4707-3p
- hsa-miR-4753-3p
- hsa-miR-4755-3p
- hsa-miR-4768-5p
- hsa-miR-4779
- hsa-miR-4797-5p
- hsa-miR-495-3p
- hsa-miR-5007-5p
- hsa-miR-548s
- hsa-miR-5688
- hsa-miR-5693
- hsa-miR-588
- hsa-miR-593-3p
- hsa-miR-6131
- hsa-miR-6134
- hsa-miR-615-3p
- hsa-miR-6501-5p
- hsa-miR-651-5p
- hsa-miR-6515-3p
- hsa-miR-6735-5p
- hsa-miR-6745
- hsa-miR-6748-5p
- hsa-miR-6751-3p
- hsa-miR-6754-3p
- hsa-miR-6756-5p
- hsa-miR-6762-5p
- hsa-miR-6766-5p
- hsa-miR-6769a-5p
- hsa-miR-6769b-5p
- hsa-miR-6790-3p
- hsa-miR-6800-5p
- hsa-miR-6807-5p
- hsa-miR-6809-3p
- hsa-miR-6821-3p
- hsa-miR-6833-3p
- hsa-miR-6837-3p
- hsa-miR-6843-3p
- hsa-miR-6845-5p
- hsa-miR-6848-3p
- hsa-miR-6864-3p
- hsa-miR-6879-5p
- hsa-miR-744-3p
- hsa-miR-7843-5p
- hsa-miR-7854-3p
- hsa-miR-7977
- hsa-miR-8055
- hsa-miR-93-3p
